Gene set: Human papillomavirus type 26 early protein (gene: E2)
Species: Homo sapiens
Database: Enrichr library Virus-Host PPI P-HIPSTer 2020
Set type: human proteins that interact, or are predicted to interact, with a virus or viral protein
Resource: http://phipster.org/

Genes (34):
- ARHGEF4 (Rho guanine nucleotide exchange factor 4)
- ATM (ATM serine/threonine kinase)
- BAG3 (BAG cochaperone 3)
- BRD4 (bromodomain containing 4)
- BRDT (bromodomain testis associated)
- CDK2 (cyclin dependent kinase 2)
- CSNK2A1 (casein kinase 2 alpha 1)
- CTNNB1 (catenin beta 1)
- EGFR (epidermal growth factor receptor)
- ELAVL1 (ELAV like RNA binding protein 1)
- ESR1 (estrogen receptor 1)
- FN1 (fibronectin 1)
- GRB2 (growth factor receptor bound protein 2)
- GSK3B (glycogen synthase kinase 3 beta)
- HSP90AA1 (heat shock protein 90 alpha family class A member 1)
- LRRK2 (leucine rich repeat kinase 2)
- NPM1 (nucleophosmin 1)
- RB1 (RB transcriptional corepressor 1)
- RBL1 (RB transcriptional corepressor like 1)
- RBL2 (RB transcriptional corepressor like 2)
- SFN (stratifin)
- SRC (SRC proto-oncogene, non-receptor tyrosine kinase)
- STAT1 (signal transducer and activator of transcription 1)
- STAT3 (signal transducer and activator of transcription 3)
- SUMO2 (small ubiquitin like modifier 2)
- SYVN1 (synoviolin 1)
- TRIB3 (tribbles pseudokinase 3)
- U2AF2 (U2 small nuclear RNA auxiliary factor 2)
- YWHAB (tyrosine 3-monooxygenase/tryptophan 5-monooxygenase activation protein beta)
- YWHAE (tyrosine 3-monooxygenase/tryptophan 5-monooxygenase activation protein epsilon)
- YWHAG (tyrosine 3-monooxygenase/tryptophan 5-monooxygenase activation protein gamma)
- YWHAH (tyrosine 3-monooxygenase/tryptophan 5-monooxygenase activation protein eta)
- YWHAQ (tyrosine 3-monooxygenase/tryptophan 5-monooxygenase activation protein theta)
- YWHAZ (tyrosine 3-monooxygenase/tryptophan 5-monooxygenase activation protein zeta)
